Mammary stem cell, Mammary gland
Mus musculus, CellMarker 2.0

Cell Ontology: CL:0002451
Papers: Protein C receptor is a therapeutic stem cell target in a distinct group of breast cancers. Cell research 2019 (PMID 31481760)
Tissue: Mammary gland
Condition: normal

Marker genes (3):
- Cd24a (CD24a antigen): experiment (PMID 31481760)
- Itgb1 (integrin beta 1 (fibronectin receptor beta)): reported as CD29; experiment (PMID 31481760)
- Procr (protein C receptor, endothelial): experiment (PMID 31481760)
